negative regulation of toll-like receptor 2 signaling pathway
Mus musculus, Gene Ontology annotations

Any process that stops, prevents, or reduces the frequency, rate, or extent of toll-like receptor 2 signaling pathway.

Identifier: GO:0034136
Synonyms: negative regulation of TLR2 signaling pathway; negative regulation of toll-like receptor 2 signalling pathway
Parent terms: is a negative regulation of immune system process; is a negative regulation of signal transduction; is a regulation of toll-like receptor 2 signaling pathway
Regulates: negatively regulates toll-like receptor 2 signaling pathway
Aspect: biological process
Evidence codes: IEA electronic annotation; IMP mutant phenotype; ISO sequence orthology; ISS sequence or structural similarity

Genes annotated directly (6):
- Trem2 (triggering receptor expressed on myeloid cells 2): involved in, IMP (occurs in mature microglial cell; part of negative regulation of neuroinflammatory response) PMID:31134514
- Acod1 (aconitate decarboxylase 1): involved in, IMP PMID:23609450
- Lyn (Lyn proto-oncogene, Src family tyrosine kinase): involved in, IMP PMID:20385881
- Mfhas1 (malignant fibrous histiocytoma amplified sequence 1): involved in, IMP PMID:26599367; ISS; IEA; ISO
- Tlr6 (toll-like receptor 6): involved in, IEA; ISO
- Nod2 (nucleotide-binding oligomerization domain containing 2): acts upstream of or within, IMP (negatively regulates toll-like receptor 2 signaling pathway) PMID:15220916
